sickle cell anemia
Rattus norvegicus, Alliance of Genome Resources disease annotations

A sickle cell disease that is characterized by the replacement of both of the beta-globin subunits in hemoglobin with hemoglobin S, resulting in a low number of red blood cells, repeated infections, and periodic episodes of pain.

Identifier: DOID:10923
Synonyms: drepanocytosis; HbS disease; HbSS disease; Hb-SS disease without crisis; hemoglobin S disease; hemoglobin S diseases
Parent terms: is a autosomal recessive disease; is a sickle cell disease
Child terms with annotated genes: acute chest syndrome (10)
Evidence codes: IEA electronic annotation; IMP mutant phenotype

Associated genes (41):
- Ackr1 (atypical chemokine receptor 1 (Duffy blood group)): implicated via orthology, IEA based on ACKR1 (Hsa)
- Alad (aminolevulinate dehydratase): implicated via orthology, IEA based on ALAD (Hsa)
- Apob (apolipoprotein B): implicated via orthology, IEA based on APOB (Hsa)
- Bcl11a (BCL11 transcription factor A): implicated via orthology, IEA based on BCL11A (Hsa)
- C3 (complement C3): implicated via orthology, IEA based on C3 (Hsa)
- Cd36 (CD36 molecule): marker via orthology, IEA based on CD36 (Hsa)
- Cd40lg (CD40 ligand): marker via orthology, IEA based on CD40LG (Hsa)
- Cfb (complement factor B): marker via orthology, IEA based on CFB (Hsa)
- Cyp2c24 (cytochrome P450, family 2, subfamily c, polypeptide 24): implicated via orthology, IEA based on CYP2C19 (Hsa)
- Cyp2c55 (cytochrome P450, family 2, subfamily c, polypeptide 55): implicated via orthology, IEA based on CYP2C19 (Hsa)
- Cyp2c6 (cytochrome P450, family 2, subfamily C, polypeptide 6): implicated via orthology, IEA based on CYP2C19 (Hsa)
- Cyp2c66 (cytochrome P450, family 2, subfamily c, polypeptide 66): implicated via orthology, IEA based on CYP2C19 (Hsa)
- F2 (coagulation factor II, thrombin): marker via orthology, IEA based on F2 (Hsa)
- F3 (coagulation factor III, tissue factor): marker via orthology, IEA based on F3 (Hsa)
- Gch1 (GTP cyclohydrolase 1): implicated via orthology, IEA based on GCH1 (Hsa)
- Gpx1 (glutathione peroxidase 1): implicated via orthology, IEA based on GPX1 (Hsa)
- Gstm1 (glutathione S-transferase mu 1): implicated via orthology, IEA based on GSTM1 (Hsa)
- Gstm2 (glutathione S-transferase mu 2): implicated via orthology, IEA based on GSTM1 (Hsa)
- Gstt1 (glutathione S-transferase theta 1): implicated via orthology, IEA based on GSTT1 (Hsa)
- Hba-a1 (hemoglobin alpha, adult chain 1): marker via orthology, IEA based on HBA2 (Hsa)
- Hba-a2 (hemoglobin alpha, adult chain 2): marker via orthology, IEA based on HBA2 (Hsa)
- Hba-a3 (hemoglobin alpha, adult chain 3): marker via orthology, IEA based on HBA2 (Hsa)
- Hbe1 (hemoglobin subunit epsilon 1): implicated via orthology, IEA based on HBE1 (Hsa)
- Hbe2 (hemoglobin, epsilon 2): implicated via orthology, IEA based on HBG2 (Hsa)
- Hbg1 (hemoglobin subunit gamma 1): implicated via orthology, IEA based on HBG2 (Hsa)
- Hk1 (hexokinase 1): marker via orthology, IEA based on HK1 (Hsa)
- Hmbs (hydroxymethylbilane synthase): implicated via orthology, IEA based on HMBS (Hsa)
- Hmox1 (heme oxygenase 1): marker via orthology, IEA based on HMOX1 (Hsa) | implicated, IMP PMID:20306336
- Mbl2 (mannose binding lectin 2): implicated via orthology, IEA based on MBL2 (Hsa)
- Mthfr (methylenetetrahydrofolate reductase): implicated via orthology, IEA based on MTHFR (Hsa)
- Nos3 (nitric oxide synthase 3): implicated via orthology, IEA based on NOS3 (Hsa)
- Nppb (natriuretic peptide B): marker via orthology, IEA based on NPPB (Hsa)
- Pecam1 (platelet and endothelial cell adhesion molecule 1): marker via orthology, IEA based on PECAM1 (Hsa)
- Pgf (placental growth factor): marker via orthology, IEA based on PGF (Hsa)
- Pon1 (paraoxonase 1): marker via orthology, IEA based on PON1 (Hsa)
- RT1-B (RT1 class II, locus B): implicated via orthology, IEA based on HLA-DQB1 (Hsa)
- RT1-Bb (RT1 class II, locus Bb): implicated via orthology, IEA based on HLA-DQB1 (Hsa)
- Slc4a1 (solute carrier family 4 member 1 (Diego blood group)): implicated via orthology, IEA based on SLC4A1 (Hsa)
- Spta1 (spectrin, alpha, erythrocytic 1): implicated via orthology, IEA based on Spta1 (Mmu)
- Tgfb1 (transforming growth factor, beta 1): marker via orthology, IEA based on TGFB1 (Hsa)
- Tnf (tumor necrosis factor): marker via orthology, IEA based on TNF (Hsa)

Further genes annotated to more specific terms (5):
- Cttn (cortactin)
- Hbb-bt (hemoglobin, beta adult t chain)
- Hbbl1 (hemoglobin subunit beta like 1)
- Hbb-b1 (hemoglobin, beta adult major chain)
- Vegfa (vascular endothelial growth factor A)
